LMNA (lamin A/C) (part 2 of 3)
Homo sapiens, TFLink, small- and large-scale evidence

Targets, continued:
GID4, GIGYF1, GIGYF2, GIMAP7, GIN1, GINS1, GINS3, GIPR, GIT1, GIT2, GJA3, GJA9, GJB6, GJB7, GJD3, GJE1, GK, GK2, GKAP1, GLB1L3, GLCCI1, GLCE, GLDN, GLG1, GLI2,
GLI3, GLIPR1L1, GLIS3, GLMN, GLO1, GLP2R, GLRA1, GLRA2, GLRA3, GLRB, GLRX2, GLS, GLT8D1, GLT8D2, GLTPD2, GLYATL1, GLYCTK, GLYR1, GMCL1, GMDS, GMEB2, GMFB, GMIP, GML, GMPS,
GNA14, GNAI3, GNAQ, GNAS, GNAT2, GNB3, GNB5, GNG11, GNG12, GNG2, GNG4, GNG7, GNL1, GNL2, GNL3, GNPDA1, GNPTAB, GOLGA1, GOLGA2, GOLGA6L7, GOLGA6L9, GOLGB1, GOLIM4, GOLM2, GON4L,
GORASP2, GOSR1, GOT2, GPA33, GPAM, GPAT3, GPAT4, GPATCH2, GPATCH2L, GPATCH3, GPATCH4, GPBAR1, GPBP1L1, GPC1, GPC5, GPD1L, GPD2, GPER1, GPHB5, GPHN, GPI, GPM6A, GPM6B, GPR101, GPR132,
GPR137B, GPR150, GPR156, GPR158, GPR15LG, GPR160, GPR171, GPR21, GPR26, GPR35, GPR6, GPR61, GPR78, GPR88, GPRASP3, GPRC5A, GPRC5C, GPRIN2, GPRIN3, GPS1, GPSM2, GPX2, GPX5, GPX6, GPX8,
GRAMD1A, GRAMD1B, GRAMD1C, GRAMD2B, GRAMD4, GRB10, GRB14, GRB2, GREB1, GREB1L, GREM2, GRHPR, GRIA2, GRIA4, GRID1, GRID2, GRIK3, GRIN1, GRIN2A, GRIN2B, GRIN2C, GRIN3A, GRIP1, GRIP2, GRIPAP1,
GRK1, GRK2, GRK4, GRK5, GRK6, GRM1, GRM2, GRM4, GRM5, GRM6, GRM7, GRM8, GRN, GRP, GRSF1, GSAP, GSC2, GSDMA, GSDMB, GSDME, GSE1, GSG1, GSPT1, GSPT2, GSTK1,
GSTM2, GSTM3, GSTO1, GSTT4, GTF2A1, GTF2A1L, GTF2B, GTF2E2, GTF2F2, GTF2H1, GTF2I, GTF2IRD1, GTF3C1, GTF3C2, GTF3C3, GTPBP1, GTPBP10, GTPBP3, GTPBP4, GTSE1, GTSF1, GTSF1L, GUCD1, GUF1, GULP1,
GVQW3, GYS1, GZF1, GZMA, GZMB, GZMK, H1-7, H2AC14, H2AC20, H2AC4, H2AJ, H2BC1, H2BC15, H2BC21, H2BC4, H2BW2, H3C1, H4C1, HACD2, HACD3, HACE1, HACL1, HAGH, HAL, HARS2,
HAUS1, HAUS4, HAVCR1, HBB, HBD, HBG2, HBM, HBP1, HBQ1, HBS1L, HCFC2, HCLS1, HCN1, HDAC2, HDAC4, HDAC6, HDAC7, HDAC9, HDC, HDGF, HDHD5, HDLBP, HDX, HEATR4, HEATR5A,
HEATR5B, HECTD1, HECTD4, HECW1, HECW2, HELB, HELLS, HELQ, HELZ, HEMK2, HEPHL1, HERC1, HERC3, HERC4, HERC6, HERPUD1, HERPUD2, HES3, HEXB, HFE, HGD, HGFAC, HGS, HGSNAT, HHAT,
HHIP, HHIPL2, HHLA1, HIBCH, HIF3A, HIGD1A, HIGD1B, HIKESHI, HINT1, HIPK1, HIPK3, HIVEP3, HK3, HLA-DMA, HLA-DMB, HLA-DPA1, HLA-G, HLF, HLTF, HMBOX1, HMBS, HMCN1, HMG20A, HMGA2, HMGB3,
HMGCLL1, HMGCR, HMGCS2, HMGN5, HMGXB3, HMMR, HMSD, HMX1, HMX2, HNRNPA1L2, HNRNPA2B1, HNRNPC, HNRNPF, HNRNPH3, HNRNPM, HNRNPR, HNRNPUL1, HOATZ, HOMER2, HOMER3, HOOK3, HORMAD1, HOXA10, HOXA13, HOXA2,
HOXA3, HOXA7, HOXA9, HOXB2, HOXB3, HOXB5, HOXB6, HOXB7, HOXC12, HOXC4, HOXD13, HOXD3, HOXD4, HP, HP1BP3, HPCA, HPR, HPS1, HPS3, HPS5, HPSE2, HRCT1, HRH1, HRH2, HS2ST1,
HS3ST2, HS3ST4, HS3ST5, HSBP1, HSD11B1L, HSD17B1, HSD17B10, HSD17B12, HSD17B4, HSD17B6, HSD17B7, HSDL1, HSF1, HSF2, HSF5, HSH2D, HSP90AA1, HSP90AB1, HSPA12A, HSPA14, HSPA2, HSPB2, HSPB2-C11orf52, HSPB9, HTD2,
HTR2A, HTR3D, HTR5A, HTR6, HTRA1, HTT, HUNK, HUWE1, HYAL4, HYCC2, HYDIN, HYPK, IAH1, IARS1, IBA57, IBSP, ICA1L, ICAM3, ICE2, ID2, IDE, IDH3A, IDH3G, IDO1, IDO2,
IER3IP1, IFFO1, IFFO2, IFI16, IFI27, IFI27L2, IFI30, IFI44L, IFI6, IFITM2, IFITM3, IFITM5, IFNA1, IFNA5, IFNG, IFNL1, IFNLR1, IFT122, IFT140, IFT38, IFT43, IFT46, IFT52, IFT54, IFT74,
IFTAP, IGF1R, IGF2, IGF2BP1, IGF2BP2, IGF2BP3, IGFBP1, IGFL1, IGFL2, IGFL4, IGHD, IGHD6-13, IGHMBP2, IGHV1-24, IGHV1-58, IGHV1OR15-9, IGHV1OR21-1, IGHV2-26, IGHV2OR16-5, IGHV3-11, IGHV3-16, IGHV3-64, IGHV3-64D, IGHV5-51, IGHV7-4-1,
IGKV1-12, IGKV1-8, IGKV1D-8, IGKV2D-40, IGKV3-20, IGKV6D-41, IGLC1, IGLJ4, IGLL1, IGLV1-36, IGLV1-44, IGLV11-55, IGLV2-23, IGLV2-33, IGLV2-8, IGLV3-10, IGLV3-22, IGLV3-25, IGLV3-32, IGLV4-60, IGLV5-37, IGLV5-45, IGLV8-61, IGSF10, IGSF11,
IGSF21, IGSF22, IGSF8, IHO1, IKBKB, IKBKE, IKZF1, IKZF3, IKZF4, IL10, IL10RB, IL12RB2, IL16, IL17B, IL17C, IL17REL, IL18, IL18RAP, IL1B, IL1R2, IL1RN, IL20RB, IL22RA1, IL26, IL3,
IL31RA, IL32, IL33R, IL36G, IL38, IL4, IL4I1, IL4R, IL6, IL6R, IL6ST, IL7, IL7R, IL9R, ILF2, ILF3, ILKAP, IMMP2L, IMMT, IMP4, IMPA1, IMPDH2, INAVA, INCENP, ING1,
ING3, INKA2, INMT, INMT-MINDY4, INO80C, INPP1, INPP4A, INPP4B, INPP5A, INPP5B, INPP5D, INPP5K, INSC, INSIG2, INSL3, INSL4, INSL5, INSL6, INSR, INTS1, INTS10, INTS12, INTS13, INTS15, INTS2,
INTS6, INTS8, INTS9, INTU, IP6K2, IPCEF1, IPO11, IPO13, IPO4, IPO5, IPO7, IPO8, IPO9, IQCB1, IQCF3, IQGAP1, IQGAP2, IRAG1, IRAG2, IRAK1, IRAK1BP1, IRF2BP2, IRF3, IRF4, IRF6,
IRF8, IRGM, IRGQ, IRX5, ISCA1, ISCU, ISG15, ISG20, IST1, ISX, ITFG1, ITFG2, ITGA1, ITGA10, ITGA2, ITGA3, ITGA4, ITGA5, ITGA6, ITGA7, ITGA9, ITGAE, ITGAL, ITGAM, ITGB1,
ITGB2, ITGB3BP, ITGB4, ITGB5, ITGB6, ITGB7, ITGBL1, ITIH1, ITIH3, ITIH4, ITIH5, ITK, ITLN1, ITM2B, ITM2C, ITPK1, ITPR1, ITPR3, ITPRID1, ITPRIPL1, ITSN1, IVNS1ABP, IWS1, IZUMO2, IZUMO3,
IZUMO4, JAG1, JAG2, JAK1, JAK2, JAKMIP1, JAKMIP2, JAZF1, JKAMP, JMJD7, JOSD1, JPH4, JPT1, JPT2, JRKL, KALRN, KANK1, KANK2, KANK4, KANSL1, KANSL2, KANSL3, KASH5, KAT2A, KAT6A,
KAT6B, KAT7, KATNAL1, KATNAL2, KATNBL1, KAZN, KBTBD11, KBTBD3, KBTBD8, KCNA4, KCNA6, KCNAB1, KCNAB2, KCNAB3, KCNB2, KCNC2, KCNC4, KCND1, KCND2, KCNE1, KCNH5, KCNH6, KCNH7, KCNIP1, KCNIP2,
KCNIP3, KCNIP4, KCNJ13, KCNJ14, KCNJ15, KCNK1, KCNK10, KCNK16, KCNK2, KCNK9, KCNMB2, KCNMB3, KCNMB4, KCNN1, KCNN2, KCNQ2, KCNQ3, KCNS2, KCNT1, KCNV1, KCTD13, KCTD15, KCTD16, KCTD19, KCTD4,
KCTD5, KCTD9, KDM2A, KDM3A, KDM3B, KDM4A, KDM4C, KDM4F, KDM5A, KDM5B, KDM8, KEAP1, KEL, KHDC1, KHDC4, KHDRBS2, KHDRBS3, KHNYN, KIAA0040, KIAA0319L, KIAA0586, KIAA0753, KIAA0930, KIAA1217, KIAA1328,
KIAA1671, KIAA1755, KIF15, KIF16B, KIF17, KIF18A, KIF18B, KIF1A, KIF1B, KIF1C, KIF20B, KIF21A, KIF22, KIF23, KIF26B, KIF27, KIF2A, KIF3A, KIF4B, KIF5B, KIFC2, KIFC3, KIR2DL4, KIR3DL2, KIRREL3,
KITLG, KIZ, KLC1, KLC2, KLF13, KLF17, KLF18, KLF5, KLF8, KLHDC1, KLHDC10, KLHDC2, KLHDC4, KLHL10, KLHL17, KLHL20, KLHL22, KLHL24, KLHL28, KLHL3, KLHL32, KLHL34, KLHL40, KLHL7, KLK1,
KLK13, KLK2, KLK4, KLK8, KLKB1, KLRB1, KLRC1, KLRC4-KLRK1, KLRK1, KMO, KMT2A, KMT2B, KMT2C, KMT2D, KMT5B, KNL1, KNOP1, KNTC1, KPNA1, KPNB1, KRABD3, KRAS, KREMEN1, KRI1, KRIT1,
KRT15, KRT20, KRT33B, KRT37, KRT39, KRT4, KRT5, KRT77, KRT79, KRT80, KRT81, KRT86, KRTAP1-4, KRTAP1-5, KRTAP10-1, KRTAP10-10, KRTAP19-2, KRTAP19-3, KRTAP19-5, KRTAP20-3, KRTAP20-4, KRTAP22-1, KRTAP3-1, KRTAP4-11, KRTAP5-9,
KRTAP9-2, KRTAP9-8, KRTAP9-9, KRTDAP, KSR1, KSR2, KTN1, KYAT3, KYNU, L1CAM, L3HYPDH, LACRT, LACTB2, LAIR1, LAIR2, LAMA2, LAMA3, LAMA4, LAMA5, LAMB1, LAMB2, LAMB3, LAMB4, LAMC1, LAMC2,
LAMC3, LAMP3, LANCL2, LAP3, LARGE1, LARGE2, LARP1, LARP1B, LARP4B, LARP7, LASP1NB, LAT, LAT2, LBR, LBX2, LCA5L, LCE1A, LCE1B, LCE1C, LCE1E, LCE2B, LCE3A, LCE4A, LCK, LCN9,
LCOR, LCP1, LCTL, LDAH, LDB2, LDHA, LDHAL6A, LDLRAD3, LDLRAP1, LECT2, LEF1, LEMD1, LEMD2, LEMD3, LEP, LETM1, LGALS2, LGALS3BP, LGALS9, LGI1, LGI4, LGMN, LGR6, LGSN, LHFPL4,
LHFPL7, LHX3, LHX4, LHX8, LHX9, LIF, LIFR, LIG1, LILRA2, LILRA5, LILRB1, LILRB3, LILRB4, LIMA1, LIMCH1, LIMK1, LIMK2, LIMS1, LIMS2, LIN28A, LIN54, LINC02914, LINGO1, LINS1, LIPC,
LIPE, LIPH, LIPT1, LITAFD, LLGL2, LLPH, LMAN1L, LMBR1L, LMBRD1, LMF1, LMLN, LMNA, LMNB2, LMNTD1, LMO7, LMOD3, LMTK3, LNPK, LNX1, LOC102723971, LOC400499, LOC441493, LONP1, LONP2, LONRF2,
LOX, LOXHD1, LOXL2, LPAR3, LPAR4, LPAR6, LPCAT2, LPCAT4, LPIN1, LPIN3, LPO, LPP, LRAT, LRBA, LRCH3, LRCH4, LRFN5, LRIG1, LRIG2, LRIG3, LRIT1, LRMDA, LRP1, LRP11, LRP12,
LRP1B, LRP2BP, LRP5, LRP5L, LRP6, LRRC17, LRRC19, LRRC27, LRRC28, LRRC36, LRRC37A, LRRC37B, LRRC38, LRRC3B, LRRC41, LRRC43, LRRC45, LRRC46, LRRC4C, LRRC55, LRRC59, LRRC61, LRRC7, LRRC71, LRRC75A,
LRRC8C, LRRC8D, LRRC8E, LRRC9, LRRFIP2, LRRIQ3, LRRK1, LRRN1, LRRN4, LRTM2, LSAMP, LSG1, LSM14A, LSM5, LSM6, LSP1, LSR, LSS, LST1, LTAP1, LTB, LTBP1, LTBP2, LTBP4, LTBR,
LTF, LTN1, LTO1, LUC7L, LUC7L3, LUM, LUZP1, LVRN, LY6G5C, LY6L, LYAR, LYLDT1, LYNX1, LYPD1, LYPD4, LYPD6, LYPD6B, LYPD8, LYPLA1, LYRM1, LYRM4, LYRM7, LYSMD3, LYST, LYVE1,
LYZL2, LZTFL1, LZTR1, M1AP, M6PR, MAB21L3, MACF1, MACROH2A1, MAD1L1, MAEA, MAEL, MAFF, MAGEA1, MAGEB1, MAGED1, MAGED2, MAGI1, MAGI2, MALRD1, MALT1, MAML1, MAML2, MAN1A2, MAN1B1, MAN2A1,
MAN2A2, MAN2B1, MAN2C1, MANBA, MANEA, MANSC1, MAP1LC3A, MAP1LC3B2, MAP2, MAP2K2, MAP2K5, MAP2K6, MAP3K10, MAP3K13, MAP3K14, MAP3K19, MAP3K20, MAP3K21, MAP3K3, MAP3K4, MAP3K7, MAP3K7CL, MAP3K9, MAP4K2, MAP4K4,
MAP4K5, MAP7D1, MAP7D3, MAPDA, MAPK10, MAPK12, MAPK14, MAPK6, MAPK8, MAPK8IP1, MAPK8IP2, MAPK8IP3, MAPK9, MAPKAPK2, MAPKAPK5, MAPKBP1, MAPRE3, MAPT, MARCHF1, MARCHF10, MARCHF3, MARCHF6, MARCOL, MARF1, MARK4,
MARS1, MARVELD1, MARVELD3, MAS1L, MASP2, MAST2, MAST4, MAT2B, MATN1, MATN2, MATN4, MATR3, MAU2, MB, MBD1, MBD4, MBD5, MBD6, MBIP, MBNL1, MBNL3, MBOAT2, MBP, MC1R, MCC,
MCEE, MCF2, MCF2L, MCFD2, MCHR2, MCL1, MCM10, MCM2, MCM3, MCM3AP, MCM4, MCM9, MCMBP, MCOLN2, MCRIP2, MCTP1, MCUB, MCUR1, MDFIC2, MDGA2, MDH1, MDS2, ME1, ME2, MECOM,
MED10, MED12L, MED13, MED13L, MED15, MED17, MED22, MED23, MED24, MED26, MED29, MED30, MED4, MED6, MED8, MED9, MEF2C, MEGF10, MEGF8, MEIKIN, MEIOC, MEIOSIN, MEIS2, MEIS3, MEOX1,
MERTK, MEST, MET, METAP1D, METRN, METTL15, METTL21A, METTL22, METTL25, METTL3, METTL8, METTL9, MFAP2, MFAP3L, MFAP5, MFHAS1, MFNG, MFRP, MFSD1, MFSD11, MFSD12, MGAM, MGAM2, MGAT1, MGAT3,
MGAT4C, MGLL, MGRN1, MGST1, MGST3, MIA2, MIA3, MIB1, MICAL2, MICAL3, MICALL1, MICALL2, MICB, MICOS13, MICU2, MICU3, MIDEAS, MIEF1, MIER2, MIGA1, MIGA2, MIMS2, MINDY4, MINK1, MIP,
MIPEP, MIR9-1HG, MIS12, MIS18BP1, MITD1, MITF, MIX23, MKI67, MKLN1, MKNK1, MKRN1, MKRN3, MKS1, MKX, MLH3, MLLT3, MLLT6, MLN, MLPH, MLXIP, MMAB, MMACHC, MMEL1, MMGT1, MMP1,
MMP16, MMP2, MMP25, MMP26, MMP3, MMP7, MMS22L, MNT, MOBP, MOGAT2, MOK, MON2, MORC1, MORC2, MORC3, MORF4L1, MORN1, MORN2, MOS, MOV10, MOV10L1, MOXD1, MPC1L, MPDZ, MPEG1,
MPG, MPHOSPH8, MPHOSPH9, MPL, MPP1, MPP4, MPP7, MPPE1, MPPED2, MPRIP, MPZL1, MPZL2, MR1, MRAP, MRAS, MRC2, MREG, MRFAP1, MRFAP1L1, MRGPRF, MRGPRX1, MRGPRX4, MRM2, MRNIP, MROH1,
MROH2A, MROH9, MRPL1, MRPL16, MRPL24, MRPL3, MRPL30, MRPL39, MRPL48, MRPL55, MRPL9, MRPS14, MRPS16, MRPS18A, MRPS18C, MRPS21, MRPS22, MRPS24, MRPS25, MRPS27, MRPS28, MRPS33, MRPS5, MRPS7, MRPS9,
MRTFB, MS4A13, MS4A15, MS4A3, MS4A6E, MS4A8, MSANTD1, MSANTD2, MSANTD4, MSH3, MSH5, MSH6, MSI2, MSLN, MSLNL, MSMO1, MSMP, MSN, MSR1, MT-ATP6, MT-ATP8, MT-CO1, MT-CO2, MT-CYB, MT-ND1,
MT-ND2, MT-ND3, MT-ND4, MT-ND4L, MT-ND5, MT-ND6, MTA2, MTA3, MTAP, MTARC1, MTARC2, MTBP, MTCH2, MTCL1, MTCL3, MTDH, MTERF4, MTF2, MTFR1, MTFR2, MTG2, MTHFD1, MTHFD1L, MTHFD2, MTHFD2L,
MTHFR, MTHFS, MTHFSD, MTMR3, MTMR4, MTMR9, MTNR1A, MTNR1B, MTO1, MTOR, MTPAP, MTR, MTRFR, MTRNR2L12, MTRNR2L8, MTRR, MTSS1, MTTP, MTURN, MTUS1, MTX1, MUC12, MUC13, MUC16, MUC19,
MUC20, MUC4, MUC5B, MUC6, MUCL3, MUSK, MUTYH, MVB12B, MVK, MVP, MX1, MXD1, MXD3, MXI1, MXRA8, MYADM, MYADML2, MYB, MYBBP1A, MYBL1, MYBPC1, MYBPH, MYCBP, MYCBP2, MYCBPAP,
MYCL, MYCT1, MYEF2, MYF5, MYH10, MYH2, MYH7B, MYH8, MYH9, MYL1, MYL12B, MYL2, MYL5, MYLK, MYLK3, MYLK4, MYMX, MYO10, MYO15A, MYO15B, MYO18A, MYO18B, MYO19, MYO1A, MYO1B,
MYO1C, MYO1D, MYO1E, MYO1F, MYO1G, MYO1H, MYO3B, MYO5A, MYO5B, MYO6, MYO7A, MYO7B, MYO9A, MYO9B, MYOF, MYOM2, MYOM3, MYRF, MYT1L, N4BP1, N4BP2L1, N4BP2L2, NAA15, NAA16, NAA25,
NAA40, NAA50, NAA60, NAALAD2, NAALADL2, NACA2, NADK, NADSYN1, NAF1, NAGK, NAGS, NANOG, NAP1L1, NAP1L3, NAP1L4, NAPB, NAPEPLD, NAPSA, NARF, NARS2, NAT10, NAV1, NAV2, NAV3, NBAS,
NBEA, NBEAL1, NBL1, NBN, NBPF1, NCALD, NCAM1, NCAN, NCAPD3, NCAPG, NCAPG2, NCAPH, NCAPH2, NCBP3, NCEH1, NCF4, NCK2, NCKAP1, NCKAP5, NCKAP5L, NCLN, NCOA2, NCOA3, NCOA6, NCOA7,
NCOR1, NCOR2, NCR2, NCR3LG1, NCSTN, NDEL1, NDFIP2, NDNF, NDRG1, NDST2, NDST3, NDST4, NDUFA12, NDUFA5, NDUFA9, NDUFAF4, NDUFAF6, NDUFAF7, NDUFB10, NDUFB11, NDUFB3, NDUFB5, NDUFB9, NDUFC1, NDUFS2,
NDUFS5, NDUFV2, NEB, NECAB3, NECAP1, NECTIN4, NEDD4L, NEDD9, NEFM, NEGR1, NEK10, NEK11, NEK2, NEK3, NEK9, NELFA, NELL1, NELL2, NEMF, NENF, NEO1, NET1, NETO1, NETO2, NEU2,
NEU4, NEURL4, NEUROD4, NEUROG1, NEUROG2, NEXN, NF1, NF2, NFASC, NFATC1, NFATC2, NFATC3, NFATC4, NFE2L2, NFE2L3, NFIA, NFIB, NFKB2, NFKBID, NFKBIE, NFRKB, NFXL1, NFYB, NFYC, NGEF,
NGLY1, NHEJ1, NHLH2, NIBAN2, NID2, NIPAL1, NIPAL2, NIPBL, NISCH, NIT1, NIT2, NKAIN1, NKAP, NKAPD1, NKD2, NKIRAS1, NKIRAS2, NKX2-1, NKX2-4, NKX6-1, NLGN1, NLK, NLN, NLRC4, NLRC5,
NLRP1, NLRP10, NLRP11, NLRP13, NLRP2, NLRP3, NLRP4, NLRP5, NLRP6, NLRX1, NMBR, NME1, NME2, NME4, NME5, NME8, NMNAT2, NMNAT3, NMRAL1, NMT1, NMT2, NMU, NNMT, NOBOX, NOC3L,
NOD2, NOG, NOL10, NOL11, NOL3, NOL4L, NOL6, NOLC1, NOM1, NOP2, NOP53, NOP56, NOP9, NOPCHAP1, NOS1AP, NOSTRIN, NOTCH3, NOTCH4, NOTUM, NOVA1, NOX1, NOX3, NOX4, NOX5, NOXO1,
NPAS3, NPAS4, NPBWR1, NPC1, NPC1L1, NPEPL1, NPEPPS, NPHP1, NPHP3, NPHP4, NPIPB4, NPL, NPLOC4, NPS, NPSR1, NPTX2, NQO2, NR1H3, NR1H4, NR2C1, NR2C2, NR2E1, NR2F1, NR3C1, NR4A1,
NR5A2, NRBP1, NRCAM, NRDE2, NREP, NRG1, NRG2, NRG3, NRG4, NRIP3, NRN1, NRP1, NRP2, NRSN1, NRSN2, NRXN1, NRXN2, NRXN3, NSA2, NSD1, NSD2, NSD3, NSF, NSG1, NSMAF,
NSMCE1, NSRP1, NSUN3, NT5C1A, NT5C1B, NT5C3A, NT5DC1, NT5DC3, NT5DC4, NTAN1, NTM, NTN1, NTN4, NTN5, NTNG1, NTPCR, NTRK1, NTRK3, NUB1, NUBPL, NUCB2, NUDCD1, NUDCD2, NUDCD3, NUDT1,
NUDT10, NUDT14, NUDT4, NUDT4B, NUDT6, NUDT7, NUDT9, NUF2, NUMA1, NUP107, NUP155, NUP188, NUP205, NUP210L, NUP214, NUP35, NUP42, NUP62, NUP85, NUP88, NUP93, NUP98, NUPR1, NUPR2, NUTF2,
NXF1, NXF3, NXN, NXPE1, NXPE4, NXPH1, NYAP1, NYNRIN, OAS1, OAT, OAZ3, OBSCN, OCA2, OCC1, OCIAD1, OCLN, OCM, OCM2, OCSTAMP, ODAD2, ODAM, ODF1, ODF2L, ODR4, OFCC1,
OFD1, OGA, OGFRL1, OLA1, OLAH, OLFM3, OLR1, OMA1, OMG, OOEP, OOSP2, OPA1, OPCML, OPHN1, OPLAH, OPN1LW, OPN4, OPN5, OPRK1, OR10A3, OR10A6, OR10AD1, OR10G2, OR10G7, OR10H1,
OR10K1, OR10V1, OR10W1, OR11A1, OR11L1, OR14A16, OR14I1, OR1C1, OR1J2, OR1L4, OR2G3, OR2H1, OR2L13, OR2L8, OR2T4, OR2Y1, OR3A2, OR4D10, OR4D11, OR4D5, OR4K1, OR4N2, OR4X2, OR51E1, OR51Q1,
OR52B6, OR52N4, OR52Z1, OR56B4, OR5A1, OR5M10, OR5T1, OR6B3, OR6C65, OR6C74, OR6C75, OR6Q1, OR7E24, OR8D2, OR8H2, OR8H3, OR8J3, OR9G4, ORAI3, ORC2, ORC3, ORC4, ORC5, ORMDL3, OS9,
OSBP, OSBP2, OSBPL10, OSBPL2, OSBPL5, OSBPL9, OSCAR, OSCP1, OSER1, OSMR, OSTN, OTOA, OTOF, OTOGL, OTOP1, OTP, OTUD3, OTUD4, OTUD6B, OTX1, OVCH1, OVCH2, OVGP1, OVOL1, OVOL3,
OXCT1, OXER1, OXGR1, OXR1, OXT, P2RX2, P2RX3, P2RX4, P2RX5, P2RY11, P2RY13, P2RY6, P3H2, P3R3URF, P3R3URF-PIK3R3, P4HA2, P4HB, PAAF1, PAAT, PABIR2, PABPC1, PABPC1L, PABPC3, PABPC4, PABPC4L,
PABPC5, PACC1, PACRG, PACS1, PACS2, PADI6, PAEP, PAF1, PAFAH1B1, PAFAH2, PAGE5, PAH, PAIP1, PAK1, PAK5, PALLD, PALM, PALM2AKAP2, PALMD, PALS2, PAM, PAMR1, PAN2, PANK3, PAPLN,
PAPOLA, PAPOLG, PAPPA, PAQR3, PARD3B, PARD6G, PARL, PARN, PARP10, PARP12, PARP2, PARP4, PARP6, PARP8, PARVA, PARVB, PATE4, PATJ, PATL1, PAWR, PAX1, PAX2, PAX6, PAX9, PAXBP1,
PBLD, PBX1, PBXIP1, PCBP2, PCBP3, PCCA, PCDH1, PCDH10, PCDH15, PCDH17, PCDH18, PCDH19, PCDH7, PCDH8, PCDH9, PCDHA2, PCDHA5, PCDHAC1, PCDHB12, PCDHB16, PCDHGA10, PCDHGA3, PCDHGA7, PCDHGA8, PCDHGC3,
PCGF3, PCLAF, PCLO, PCM1, PCMTD1, PCNT, PCNX1, PCNX2, PCNX3, PCP4L1, PCSK1, PCSK5, PCSK6, PCSK7, PDAP1, PDCD1, PDCD11, PDCD2, PDCD4, PDCD6, PDCD6IP, PDCL, PDE11A, PDE1A, PDE1B,
PDE4B, PDE4D, PDE5A, PDE7A, PDE8A, PDE8B, PDE9A, PDGFC, PDGFD, PDGFRA, PDGFRB, PDHA2, PDIA4, PDIA5, PDIA6, PDILT, PDLIM5, PDP1, PDPK1, PDPR, PDSS1, PDSS2, PDXDC1, PDZD2, PDZD7,
PDZK1IP1, PDZRN4, PEA15, PEAK1, PEAK3, PEAR1, PEG10, PEG3, PELI1, PENK, PEPD, PER1, PER2, PER3, PES1, PET117, PEX1, PEX19, PEX2, PEX5, PEX5L, PFAS, PFDN5, PFKFB1, PFKFB2,
PFKFB3, PFKFB4, PFKM, PFKP, PGAM4, PGAP2, PGAP4, PGAP6, PGBD3, PGBD4, PGCKA1, PGK2, PGLYRP1, PGLYRP3, PGM1, PGPEP1, PGPEP1L, PGR, PGRMC2, PHACTR1, PHACTR2, PHACTR3, PHAF1, PHAX, PHC1,
PHC2, PHC3, PHETA1, PHF1, PHF12, PHF14, PHF19, PHF20, PHF20L1, PHF21A, PHF24, PHF3, PHF7, PHF8, PHGDH, PHKA2, PHKB, PHKG1, PHLDB1, PHLDB2, PHLDB3, PHLPP2, PHTF2, PHYHD1, PI16,
PI4K2B, PI4KA, PI4KB, PIAS3, PIBF1, PICALM, PICK1, PID1, PIDD1, PIERCE2, PIEZO1, PIEZO2, PIGB, PIGC, PIGF, PIGG, PIGL, PIGR, PIGS, PIH1D1, PIH1D2, PIK3AP1, PIK3C2B, PIK3C3, PIK3CA,
PIK3CB, PIK3CD, PIK3R1, PIK3R3, PIK3R4, PIK3R5, PIK3R6, PIKFYVE, PIM2, PIMREG, PIN1, PINX1, PIP4K2A, PIP4K2B, PIP4K2C, PIP5K1A, PIP5K1C, PIPOX, PIR, PISD, PITPNA, PITPNM1, PITPNM2, PITRM1, PITX2,
PIWIL1, PIWIL4, PKD1, PKD1L2, PKD2, PKHD1L1, PKIB, PKIG, PKMYT1, PKN1, PKN2, PKNOX1, PKP2, PKP3, PKP4, PLA1A, PLA2G12A, PLA2G2A, PLA2G4B, PLA2G4C, PLA2G6, PLA2G7, PLAA, PLAAT4, PLAC1,
PLAGL1, PLAT, PLAU, PLAUR, PLBD1, PLCB1, PLCB4, PLCD3, PLCG1, PLCG2, PLCH1, PLCL1, PLCXD1, PLCXD2, PLD1, PLD3, PLEK, PLEKHA2, PLEKHA3, PLEKHA6, PLEKHA7, PLEKHA8, PLEKHB1, PLEKHF1, PLEKHG2,
PLEKHG4B, PLEKHG5, PLEKHG7, PLEKHM1, PLEKHM3, PLEKHO1, PLG, PLK1, PLOD2, PLOD3, PLPP3, PLPP4, PLPP6, PLPPR1, PLPPR4, PLPPR5, PLS1, PLS3, PLSCR1, PLSCR2, PLSCR3, PLVAP, PLXDC1, PLXND1, PM20D1,
PM20D2, PML, PMPCA, PMPCB, PNISR, PNLDC1, PNLIPRP1, PNLIPRP2, PNMA2, PNPLA6, PNPLA7, PNPT1, POC1B, POC5, PODN, PODXL, PODXL2, POFUT1, POFUT2, POFUT3, POGK, POGLUT1, POGLUT3, POGZ, POLB,
POLD1, POLD2, POLDIP3, POLE, POLE4, POLG2, POLI, POLK, POLQ, POLR1A, POLR1B, POLR1D, POLR1F, POLR2A, POLR2B, POLR3A, POLR3D, POLR3E, POLR3K, POM121L2, POMGNT2, POMT1, POMT2, PON1, POP4,
POPDC1, POPDC2, POPDC3, POR, POT1, POTEH, POU2AF2, POU2F1, POU2F2, POU2F3, POU6F1, POU6F2, PPA2, PPAN, PPARA, PPARG, PPARGC1A, PPAT, PPCS, PPEF2, PPFIA1, PPFIA2, PPFIA3, PPFIA4, PPFIBP1,
PPFIBP2, PPID, PPIE, PPIP5K2, PPM1A, PPM1B, PPM1F, PPM1H, PPM1N, PPME1, PPP1CB, PPP1R11, PPP1R12A, PPP1R13B, PPP1R13L, PPP1R14A, PPP1R14D, PPP1R16A, PPP1R16B, PPP1R1C, PPP1R21, PPP1R2C, PPP1R36, PPP1R3A, PPP1R42,
PPP1R7, PPP1R8, PPP2CB, PPP2R1B, PPP2R2A, PPP2R2B, PPP2R3A, PPP2R3B, PPP2R5A, PPP2R5C, PPP2R5D, PPP3CA, PPP3CC, PPP4R1, PPP4R3B, PPP4R3C, PPP4R4, PPP5C, PPP6R2, PPP6R3, PPT2, PPTC7, PPWD1, PQBP1, PRAC1,
PRAC2, PRAG1, PRAME, PRAMEF20, PRB3, PRB4, PRCP, PRDM1, PRDM10, PRDM16, PRDM2, PRDM5, PRDM7, PRDM9, PRDX2, PRDX3, PRDX4, PRELID1, PREX1, PREX2, PRICKLE1, PRICKLE4, PRKAA1, PRKACA, PRKACB,
PRKAG2, PRKAG3, PRKAR2A, PRKAR2B, PRKCB, PRKCE, PRKCH, PRKCI, PRKCSH, PRKCZ, PRKD1, PRKD2, PRKD3, PRKDC, PRKG1, PRLR, PRMT1, PRMT2, PRMT5, PRMT8, PRMT9, PRNT, PROC, PROCA1, PROK1,
PROKR1, PROM1, PROM2, PROS1, PROSER1, PRP4K, PRPF38B, PRPF39, PRPF4, PRPF40A, PRPF40B, PRPF8, PRPS1L1, PRPSAP1, PRPSAP2, PRR11, PRR12, PRR14, PRR15, PRR18, PRR20A, PRR20B, PRR20C, PRR20D, PRR20E,
PRR23A, PRR25, PRR27, PRR29, PRR4, PRR5, PRR5-ARHGAP8, PRR5L, PRRC2A, PRRG3, PRRT1, PRRX1, PRRX2, PRSS16, PRSS21, PRSS22, PRSS23, PRSS27, PRSS35, PRSS36, PRSS37, PRSS50, PRSS51, PRSS53, PRTG,
PRUNE2, PRXL2A, PSCA, PSD4, PSG11, PSG2, PSMA3, PSMA7, PSMA8, PSMB4, PSMC6, PSMD1, PSMD12, PSMD13, PSMD14, PSMD3, PSMD4, PSMD9, PSME3, PSME3IP1, PSME4, PSMF1, PSMG4, PSTK, PSTPIP1
